# Danon disease

Organism: Danio rerio
Source: Alliance of Genome Resources disease annotations
Evidence codes: IEA electronic annotation; TAS traceable author statement

A lysosomal storage disease that is characterized by cardiomyopathy, skeletal myopathy and intellectual disability and has material basis in mutations in the LAMP2 gene.

Associated genes (1):
- lamp2 (lysosome associated membrane protein 2): implicated, TAS (xu082) PMID:31228518 | implicated via orthology, IEA based on LAMP2 (Hsa), Lamp2 (Mmu)

Identifier: DOID:0050437
Synonyms: Antopol disease; glycogen storage cardiomyopathies; glycogen storage cardiomyopathy; glycogen storage disease IIB; Glycogen Storage Disease Limited to the Heart; glycogen storage disease type 2B
Parent terms: is a cardiomyopathy; is a X-linked dominant disease; is a glycogen storage disease; is a lysosomal storage disease; is a X-Linked Intellectual Developmental Disorders
